Organism: Homo sapiens
Source: miEAA, NPInter precursor

microRNAs (2):
- hsa-mir-206
- hsa-mir-448

microRNA set: NONHSAG004920
